Organism: Canis lupus familiaris
Source: Gene Ontology annotations
Aspect: biological process
Evidence codes: IEA electronic annotation

Genes annotated directly (3):
- DDR2 (discoidin domain receptor tyrosine kinase 2): involved in, IEA
- HAND2 (heart and neural crest derivatives expressed 2): involved in, IEA
- THBS4 (thrombospondin 4): involved in, IEA

Further genes annotated to more specific terms (28):
BCR CARTPT DCSTAMP DEF8 DLK1 DUSP18 GATA4 GPR137 GPR137B GREM1 INPP5D ITGB1 LEP LEPR MC4R PDK4 PLEKHM1 RUFY4 S1PR1 SFRP1 SIGLEC15 SPP1 SUCO SYK TMEM119
TMEM64 TNFRSF11A UBASH3B

GO term: regulation of tissue remodeling
Any process that modulates the frequency, rate, or extent of tissue remodeling.
Identifier: GO:0034103
Synonyms: regulation of tissue remodelling
Parent terms: is a regulation of multicellular organismal process
Regulates: regulates tissue remodeling
Child terms with annotated genes: negative regulation of tissue remodeling (11); regulation of bone remodeling (26); regulation of blood vessel remodeling (1); regulation of connective tissue replacement (1)
